PMC3283059 F4
Homo sapiens, Enrichr library PFOCR Pathways 2023

Study: PMC3283059
Set type: genes read from a pathway figure of a published paper
Resource: https://pfocr.wikipathways.org/

Genes (13):
- APC (APC regulator of Wnt signaling pathway)
- CDC20 (cell division cycle 20)
- CDC6 (cell division cycle 6)
- CDK2 (cyclin dependent kinase 2)
- DBF4 (DBF4-CDC7 kinase regulatory subunit)
- E2F1 (E2F transcription factor 1)
- E2F4 (E2F transcription factor 4)
- PCNA (proliferating cell nuclear antigen)
- RAD21 (RAD21 cohesin complex component)
- SKP2 (S-phase kinase associated protein 2)
- SMAD2 (SMAD family member 2)
- SMAD3 (SMAD family member 3)
- SMAD4 (SMAD family member 4)
